Organism: Caenorhabditis elegans
Source: WormCat

Genes (4):
- erd-2.2 (ER lumen protein-retaining receptor erd-2.2)
- rer-1 (Protein RER1 homolog)
- sec-61.A (Translocon Sec61/SecY plug domain-containing protein)
- sec-61.B (Protein transport protein Sec61 subunit beta)

Category: Trafficking: ER/Golgi: ER other
